TG(22:1(13Z)/o-18:0/18:4(6Z,9Z,12Z,15Z))
Homo sapiens, Harmonizome dataset HMDB Metabolites of Enzymes

Link: http://www.hmdb.ca/metabolites/HMDB51912
Set type: metabolite
Association: protein-metabolite associations by manual literature curation
Measurement: association by literature curation

Genes (34):
- APOA4 (apolipoprotein A4)
- DGAT2 (diacylglycerol O-acyltransferase 2)
- P4HB (prolyl 4-hydroxylase subunit beta)
- CPT1A (carnitine palmitoyltransferase 1A)
- CETP (cholesteryl ester transfer protein)
- APOA1 (apolipoprotein A1)
- LIPF (lipase F, gastric type)
- PLB1 (phospholipase B1)
- APOB (apolipoprotein B)
- LPL (lipoprotein lipase)
- MOGAT2 (monoacylglycerol O-acyltransferase 2)
- APOC3 (apolipoprotein C3)
- PNPLA3 (patatin like domain 3, 1-acylglycerol-3-phosphate O-acyltransferase)
- PNLIPRP2 (pancreatic lipase related protein 2 (gene/pseudogene))
- CES1 (carboxylesterase 1)
- PNLIPRP1 (pancreatic lipase related protein 1)
- MOGAT3 (monoacylglycerol O-acyltransferase 3)
- LIPG (lipase G, endothelial type)
- APOE (apolipoprotein E)
- APOA5 (apolipoprotein A5)
- MGLL (monoglyceride lipase)
- CEL (carboxyl ester lipase)
- CPT1B (carnitine palmitoyltransferase 1B)
- PNPLA4 (patatin like domain 4, phospholipase and triacylglycerol lipase)
- CPT2 (carnitine palmitoyltransferase 2)
- DGAT1 (diacylglycerol O-acyltransferase 1)
- MOGAT1 (monoacylglycerol O-acyltransferase 1)
- MTTP (microsomal triglyceride transfer protein)
- LIPA (lipase A, lysosomal acid type)
- LIPC (lipase C, hepatic type)
- CD36 (CD36 molecule (CD36 blood group))
- PNLIP (pancreatic lipase)
- LIPE (lipase E, hormone sensitive type)
- SLC27A1 (solute carrier family 27 member 1)
